# induction of positive chemotaxis

Organism: Xenopus laevis
Source: Gene Ontology annotations
Aspect: biological process
Evidence codes: IEA electronic annotation

Any process that initiates the directed movement of a motile cell or organism towards a higher concentration in a concentration gradient of a specific chemical.

Genes annotated directly (1):
- il16.L (interleukin 16 L homeolog): acts upstream of or within, IEA

Identifier: GO:0050930
Parent terms: is a positive regulation of positive chemotaxis
